# Calcium voltage-gated channel auxiliary alpha2delta subunits (CACNA2D)

Organism: Homo sapiens
Source: HGNC gene groups

Voltage-dependent calcium channels ( VDCCs ) are a group of voltage-gated ion channels found in the membrane of excitable cells ( e.g., muscle, glial cells, neurons, etc.) with a permeability to the calcium ion Ca 2+. These channels are slightly permeable to sodium ions, so they are also called Ca 2+ -Na + channels, but their permeability to calcium is about 1000-fold greater than to sodium under normal physiological conditions. At physiologic or resting membrane potential, VDCCs are normally closed. They are activated ( i.e., opened) at depolarized membrane potentials and this is the source of the 'voltage-dependent' epithet. The concentration of calcium (Ca 2+ ions) is normally several thousand times higher outside of the cell than inside. Activation of particular VDCCs allows Ca 2+ to rush into the cell, which, depending on the cell type, results in activation of calcium-sensitive potassium channels, muscular contraction, excitation of neurons, up-regulation of gene expression, or release of hormones or neurotransmitters. VDCCs have been immunolocalized in the zona glomerulosa of normal and hyperplastic human adrenal, as well as in aldosterone -producing adenomas (APA), and in the latter T-type VDCCs correlated with plasma aldosterone levels of patients. Excessive activation of VDCCs is a major component of excitotoxicity, as severely elevated levels of intracellular calcium activates enzymes which, at high enough levels, can degrade essential cellular structures. References: PMID:16382099.

Members (4):
CACNA2D1, CACNA2D2, CACNA2D3, CACNA2D4

Identifier: HGNC group 1514
Parent terms: subgroup of Calcium voltage-gated channel subunits (CACN)
